Organism: Bos taurus
Source: Gene Ontology annotations
Aspect: biological process
Evidence codes: IEA electronic annotation

Genes annotated directly (1):
- NPPC (natriuretic peptide C): involved in, IEA

GO term: response to oxygen-glucose deprivation
Any process that results in a change in state or activity of a cell or an organism (in terms of movement, secretion, enzyme production, gene expression, etc.) as a result of the deprivation of oxygen and glucose.
Identifier: GO:0090649
Synonyms: response to OGD
Parent terms: is a response to nutrient levels; is a response to decreased oxygen levels
